preribosome
Candida albicans SC5314, Gene Ontology annotations

Any complex of pre-rRNAs, ribosomal proteins, and associated proteins formed during ribosome biogenesis.

Identifier: GO:0030684
Parent terms: is a ribonucleoprotein complex
Child terms with annotated genes: 90S preribosome (28); preribosome, large subunit precursor (22); preribosome, small subunit precursor (9); small-subunit processome (48)
Aspect: cellular component
Evidence codes: IEA electronic annotation

Genes annotated directly (1):
- CAALFM_C405330CA (uncharacterized protein): part of, IEA

Further genes annotated to more specific terms (85):
BMS1, BUD21, BUD22, CAALFM_C104040CA, CAALFM_C104710CA, CAALFM_C109710CA, CAALFM_C110880WA, CAALFM_C110950CA, CAALFM_C114080WA, CAALFM_C202540WA, CAALFM_C202710CA, CAALFM_C204570WA, CAALFM_C302040CA, CAALFM_C302350WA, CAALFM_C306160CA, CAALFM_C306370CA, CAALFM_C306390WA, CAALFM_C306760WA, CAALFM_C503920CA, CAALFM_CR00460CA, CAALFM_CR02420WA, CAALFM_CR03360WA, CAALFM_CR04240CA, CAALFM_CR06840WA, CAALFM_CR07030CA,
CAALFM_CR08410WA, CAALFM_CR09800CA, CKB1, CKB2, DIP2, DSE1, ECM1, ENP1, ENP2, ERB1, HBR3, IMP4, KRR1, LTV1, MAK16, MDN1, MPP10, MRT4, NAN1, NEP1, NIP7, NOC2, NOC4, NOP1, NOP14,
NOP5, NSA1, NSA2, PES1, PWP2, RCL1, REI1, RIO2, RPF1, RPL16A, RPL27A, RPL3, RPS13, RPS7A, RRP15, RRP9, RRS1, SAS10, SIK1, SNU13, SOF1, SPB1, SSF1, TSR1, UTP13,
UTP15, UTP18, UTP20, UTP21, UTP22, UTP4, UTP5, UTP8, UTP9, YTM1
